Organism: Homo sapiens
Source: miEAA, miRTarBase mature

microRNAs (4):
- hsa-miR-146a-5p
- hsa-miR-192-5p
- hsa-miR-215-5p
- hsa-miR-29a-3p

microRNA set: NMI
